Compound: ANTITHROMBIN ALFA
Species: Homo sapiens
Database: DGIdb

Targets (10):
- F12 (coagulation factor XII): TdgClinicalTrial
- KLKB1 (kallikrein B1): TdgClinicalTrial
- C1S (complement C1s): TdgClinicalTrial
- F11 (coagulation factor XI): TdgClinicalTrial
- F10 (coagulation factor X): inhibitor; ChEMBL, TdgClinicalTrial
- SERPINC1 (serpin family C member 1): TTD
- F9 (coagulation factor IX): TdgClinicalTrial
- F2 (coagulation factor II, thrombin): inhibitor; ChEMBL, TdgClinicalTrial
- PLG (plasminogen): TdgClinicalTrial
- F7 (coagulation factor VII): TdgClinicalTrial
